Organism: Rattus norvegicus
Source: Rat Genome Database disease ontology annotations
Evidence codes: IMP mutant phenotype; ISO sequence orthology; ISS sequence or structural similarity

Genes annotated directly (2):
- Lamp2 (lysosome associated membrane protein 2): IMP PMID:29720683; ISO from CTD; ISO from OMIM; 2 more
- Lamp2<em1>: IMP PMID:29720683

Disease: Danon disease
A lysosomal storage disease that is characterized by cardiomyopathy, skeletal myopathy and intellectual disability and has material basis in mutations in the LAMP2 gene.
Identifier: DOID:0050437
Synonyms: Antopol disease; glycogen storage cardiomyopathies; glycogen storage cardiomyopathy; glycogen storage disease IIB; Glycogen Storage Disease Limited to the Heart; glycogen storage disease type 2B
Parent terms: is a cardiomyopathy; is a X-linked dominant disease; is a glycogen storage disease; is a lysosomal storage disease; is a X-Linked Intellectual Developmental Disorders
